Term: fibroblast
Species: Homo sapiens
Database: TISSUES (Jensen lab), knowledge channel; confidence from 1 to 5
Description: A connective-tissue cell of mesenchymal origin that secretes proteins and especially molecular collagen from which the extracellular fibrillar matrix of connective tissue forms.
Identifier: BTO:0000452
Parent terms: is a connective tissue
Child terms with annotated genes: lung fibroblast (46); skin fibroblast (21); embryonic fibroblast (13)
Aspect: BrendaTissueOBO

Genes annotated directly: confidence 4, UniProtKB-RC (220):
ABL1, ABR, ACAD8, ADAP1, ADI1, ALDOA, ANXA7, AP3M1, APP, AR, ARL6IP5, ARPC4, ARPC4-TTLL3, ASAH1, ATF4, ATM, ATP7A, AXL, BIN1, BMPR2, C1QBP, CACNA1B, CACNA1C, CALD1, CANT1,
CANX, CAT, CC2D1A, CCDC6, CCKBR, CCL13, CCNG1, CDK7, CFLAR, CHMP1A, CHN1, COL16A1, COL3A1, COL6A1, COL6A2, COL6A3, CRELD1, CRIPTO, CRY1, CXCL12, DUT, EEF1B2, EEF1D, EIF2S1, EIF3E,
EIF4A1, EIF5A, ENPP1, ERCC2, ERCC4, F5, FAIM2, FAP, FBLN2, FBN1, FERMT2, FLNC, FPGS, GABRB3, GAK, GALC, GALNT14, GALT, GLA, GLTP, GOLGA5, GOLT1B, GPC1, GTF2H5, GUSB,
H3-3A, H3-3B, HDAC3, HERPUD1, HGF, HMGA2, HMGCS1, HNRNPA1, HPSE, HR, HSPA5, IDO1, IFNGR2, IGFBP6, IL20RA, IL24, IL6, INSR, IST1, ITGA11, ITGA3, KAT5, KDELR1, KDM2B, KDM5C,
KLC3, KRR1, LAMP2, LGALS1, LGALS3BP, LOXL1, LRRC8A, LTBP1, LY6K, MAP1B, MAVS, MBD1, MBTPS2, MFAP3, MIB2, MMP1, MMP3, MOXD1, MTR, NADK, NBN, NDFIP1, NDFIP2, NDST1, NEK9,
NEU4, NFATC3, NR3C1, NR4A2, OAZ1, PAN3, PAPPA, PARP1, PARP2, PCCB, PCM1, PEX26, PFDN5, PHF5A, PIGC, PLEKHG5, PLOD2, PMP22, PPA2, PPP2CA, PPP2CB, PPP2R2A, PRRX2, PSME1, PTGS1,
PTK7, PTP4A1, PTP4A3, PTPN13, PYCARD, QCR10_HUMAN, RAD17, RAN, RBMS3, RCAN2, RECK, RET, RPL11, RPL26, RPL7, RTN4, S100A6, SDC1, SDC2, SDC4, SDHB, SERPINH1, SH3BP4, SHC1, SHOX2,
SLC29A3, SLC35A2, SLC35B2, SLC35D4, SLC3A2, SMC1A, SMPD1, SNRPB, ST7, SUMO1, TAGLN, TBP, TCF4, TFPI2, THBS2, TINF2, TIPRL, TMED4, TMEM184B, TNFAIP6, TOMM20, TPM1, TPM2, TPM4, TRIO,
TRIP11, TUBB4B, TWF1, UBE2H, UBE2V1, UQCR11, UQCRB, UQCRC1, USE1, VCAN, VIM, VOPP1, VPS72, VTI1B, XPA, YJU2B, ZBTB7B, ZDHHC13, ZDHHC17, ZNF75D
